Organism: Pseudomonas aeruginosa PAO1
Source: Gene Ontology annotations
Aspect: biological process
Evidence codes: IEA electronic annotation

Genes annotated directly: involved in, IEA (15):
- waaG (UDP-glucose:(heptosyl) LPS alpha 1,3-glucosyltransferase WaaG)
- PA4457 (arabinose-5-phosphate isomerase KdsD)
- PA3184 (HTH-type transcriptional regulator)
- PA4425 (phosphoheptose isomerase)
- pgi (glucose-6-phosphate isomerase)
- PA1391 (glycosyl transferase family protein)
- wbpH (glycosyltransferase WbpH)
- pslF (biofilm formation protein PslF)
- PA5004 (glycosyl transferase family protein)
- glmS (glucosamine--fructose-6-phosphate aminotransferase)
- PA1385 (glycosyl transferase family protein)
- PA3759 (aminotransferase)
- wbpZ (glycosyltransferase WbpZ)
- PA5438 (transcriptional regulator)
- PA5506 (hypothetical protein)

Further genes annotated to more specific terms (271):
acpP, adk, alg8, algA, algC, alr, amiA, amiB, amn, ampD, ampDh2, ampDh3, apt, arnA, arnB, arnC, arnD, arnE, arnF, arnT, aspP, atpA, atpB, atpC, atpD,
atpE, atpF, atpG, atpH, bacA, carA, carB, ccmC, cyaA, cyaB, cysQ, dacC, ddlA, ddlB, dgt, dut, dxr, dxs, eno, estA, fabZ, fda, fliI, ftsI, ftsW,
galU, gap, glk, glmM, glmU, glpD, glpK, gmd, gmk, gpsA, guaA, guaB, hisF2, hisH2, ispD, ispE, ispF, ispG, kdsA, kdsB, lasA, lpxA, lpxB, lpxC, lpxD,
lpxK, lytB, migA, mltB1, mltD, mpl, mraY, mrcB, msbA, mtnC, murA, murB, murC, murD, murE, murF, murG, murI, nagZ, ndk, nrdD, nuh, PA0006, PA0011, PA0013,
PA0141, PA0378, PA0596, PA0597, PA0666, PA0667, PA0732, PA0788, PA0842, PA0924, PA0935, PA0938, PA1014, PA1115, PA1171, PA1198, PA1199, PA1211, PA1222, PA1345, PA1683, PA1684, PA1697, PA1746, PA1792,
PA1869, PA1944, PA1972, PA2022, PA2268, PA2428, PA2499, PA2794, PA2854, PA2865, PA2963, PA3004, PA3025, PA3043, PA3047, PA3157, PA3169, PA3172, PA3219, PA3242, PA3310, PA3334, PA3373, PA3460, PA3472,
PA3480, PA3516, PA3517, PA3559, PA3579, PA3756, PA3758, PA3764, PA3958, PA3985, PA3992, PA4000, PA4069, PA4338, PA4423, PA4458, PA4485, PA4517, PA4562, PA4645, PA4818, PA5001, PA5002, PA5003, PA5008,
PA5174, PA5176, PA5198, PA5238, PA5298, PA5439, PA5455, PA5456, PA5457, PA5458, PA5459, PA5488, pagL, pbpA, pbpC, pgk, pgl, pgm, ponA, ppgL, ppx, prs, pslB, pslI, purA,
purB, purC, purD, purE, purF, purH, purK, purL, purM, purN, purT, purU1, purU2, pvdF, pykA, pykF, pyrB, pyrC, pyrD, pyrE, pyrF, pyrG, pyrH, relA, rfaD,
rfaE, rhlA, rhlB, rhlC, ribF, rmd, rmlA, rmlB, rmlC, rmlD, rodA, rpe, rpiA, sahH, sltB1, spoT, tal, thyA, tktA, tmk, tpiA, upp, uppS, waaA, waaC,
waaF, waaL, waaP, wapR, wbpA, wbpB, wbpD, wbpE, wbpI, wbpK, wbpL, wbpM, wbpW, wbpX, wbpY, wzm, wzt, wzx, wzy, wzz, zwf

GO term: carbohydrate derivative metabolic process
The chemical reactions and pathways involving carbohydrate derivative.
Identifier: GO:1901135
Synonyms: carbohydrate derivative metabolism
Parent terms: is a metabolic process
Child terms with annotated genes: aminoglycan metabolic process (63); amino sugar metabolic process (7); pentose-phosphate shunt, oxidative branch (2); glycoprotein metabolic process (4); nucleoside metabolic process (12); nucleotide-sugar metabolic process (25); 2'-deoxyribonucleotide metabolic process (8); glyceraldehyde-3-phosphate metabolic process (12); ribose phosphate metabolic process (73); glucose 6-phosphate metabolic process (10); alditol phosphate metabolic process (5); carbohydrate derivative catabolic process (36); carbohydrate derivative biosynthetic process (202); lipooligosaccharide metabolic process (26); liposaccharide metabolic process (97); D-glycero-D-manno-heptose 7-phosphate metabolic process (1)
